# positive regulation of catabolic process (GO:0009896)

Organism: Caenorhabditis elegans
Source: WormEnrichr library GO Biological Process AutoRIF Predicted zscore
Set type: genes predicted for the term from their co-expression with genes already linked to it

Genes (200):
plc-1, pde-6, cca-1, pry-1, dlk-1, egl-2, nca-2, deb-1, unc-32, Y54G2A.26, arcp-1, K05F1.6, nep-2, frm-7, zfp-1, spv-1, tpa-1, unc-68, jac-1, dyc-1, unc-53, egl-10, kin-2, H11E01.3, hda-4,
cdh-1, unc-9, acy-1, che-12, tmc-1, ace-2, cest-19, rgs-6, ilcr-1, rpm-1, shn-1, apa-2, lin-14, qui-1, dep-1, unc-80, klp-4, daf-8, unc-105, dys-1, C26D10.6, lrk-1, twk-2, epg-5, wdfy-3,
toe-4, myrf-2, unc-49, F13D2.1, T28D6.4, pitp-1, abts-3, slo-1, daf-5, rhgf-1, ccb-1, clip-1, unc-31, unc-2, rig-6, nhr-88, twk-39, nlg-1, pat-2, sem-4, mgl-2, F21D12.3, lin-2, cpna-5, lim-9,
tag-278, unc-13, plx-1, cst-2, unc-64, egl-30, inx-1, grk-2, hlb-1, dnbp-1, atgp-1, tom-1, nrx-1, nep-11, sma-9, syg-1, T04C9.1, rbf-1, T13H5.1, egl-15, plx-2, max-1, sup-37, C34F6.10, hif-1,
nep-21, bam-2, miz-1, vab-10, jnk-1, camt-1, gbb-1, dapk-1, jph-1, ptp-1, unc-83, lin-59, kin-29, exc-7, unc-10, tub-2, zfh-2, unc-43, unc-73, unc-79, pde-1, unc-77, mef-2, egl-19, unc-82,
K09F5.6, ceh-18, rig-3, ckr-2, frm-3, unc-14, gap-1, rpy-1, M02E1.1, unc-16, syd-1, dgk-1, ZC190.4, magi-1, Y64G10A.7, mpz-1, aex-3, mig-39, gfrl-1, unc-7, kin-1, spc-1, gon-1, egl-8, cfi-1,
W06H8.6, pac-1, olrn-1, kpc-1, dip-2, ncr-1, dgk-3, lin-17, lev-10, unc-44, mig-38, tmem-24, ncx-2, acy-3, unc-104, madd-2, che-3, nlr-1, B0198.3, bug-1, unc-36, F28E10.1, unc-18, fmil-1, par-1,
F28C1.3, mca-3, hlh-30, wdr-62, mlk-1, cla-1, fln-2, unc-70, T23F2.2, uig-1, rbc-1, pdfr-1, unc-33, gei-8, F32B5.7, kcc-2, gei-1, tax-6, dyn-1, pde-4, zoo-1, unc-103, ptp-3, unc-41, Y39G10AR.11
